Organism: Homo sapiens
Source: miEAA, NPInter mature

microRNAs (54):
hsa-miR-125b-2-3p, hsa-miR-1260a, hsa-miR-1263, hsa-miR-1264, hsa-miR-1279, hsa-miR-1297, hsa-miR-132-3p, hsa-miR-150-3p, hsa-miR-181a-3p, hsa-miR-183-3p, hsa-miR-1910-5p, hsa-miR-19a-3p, hsa-miR-19b-1-5p, hsa-miR-19b-2-5p, hsa-miR-202-3p, hsa-miR-2053, hsa-miR-212-3p, hsa-miR-224-3p, hsa-miR-26a-2-3p, hsa-miR-26b-3p, hsa-miR-2861, hsa-miR-29a-3p, hsa-miR-29b-1-5p, hsa-miR-30d-3p, hsa-miR-3133,
hsa-miR-3142, hsa-miR-323b-3p, hsa-miR-330-3p, hsa-miR-335-3p, hsa-miR-337-3p, hsa-miR-362-3p, hsa-miR-409-3p, hsa-miR-4251, hsa-miR-4272, hsa-miR-4287, hsa-miR-4288, hsa-miR-4324, hsa-miR-455-3p, hsa-miR-498-5p, hsa-miR-522-3p, hsa-miR-548d-3p, hsa-miR-548p, hsa-miR-548v, hsa-miR-548x-3p, hsa-miR-569, hsa-miR-580-3p, hsa-miR-589-3p, hsa-miR-600, hsa-miR-607, hsa-miR-647,
hsa-miR-653-5p, hsa-miR-7-1-3p, hsa-miR-7-2-3p, hsa-miR-9-3p

microRNA set: CDV3
